Organism: Schizosaccharomyces pombe
Source: PomBase single-locus phenotype annotations

Genes whose perturbation gives this phenotype (11):
- ckk2 (calcium/calmodulin-dependent (CaMKK) protein kinase kinase Ckk2/Ppk34): ckk2delta (deletion, Western blot assay) PMID:25639242
- tel1 (ATM checkpoint kinase): tel1delta (deletion, Western blot assay) PMID:38971312
- zfs1 (zinc finger protein): zfs1-6A (amino_acid_mutation, Not assayed or wild type, Western blot assay) PMID:29084823; zfs1-S164A,T1645A (amino_acid_mutation, Not assayed or wild type, Western blot assay) PMID:29084823; zfs1-S141A,S151A,S154A,S155A (amino_acid_mutation, Not assayed or wild type, Western blot assay) PMID:29084823
- igo1 (serine/threonine protein phosphatase inhibitor Igo1): igo1delta (deletion, Western blot assay) PMID:29079657; igo1-S64A (amino_acid_mutation, Not assayed or wild type, Western blot assay) PMID:29079657
- ppk18 (serine/threonine protein kinase Ppk18): ppk18delta (deletion, Western blot assay) PMID:29079657; ppk18delta (deletion, Western blot assay) PMID:26776736; ppk18-KD (amino_acid_mutation, Not assayed or wild type, Western blot assay) PMID:26776736
- rad3 (ATR checkpoint kinase Rad3): rad3delta (deletion, Western blot assay) PMID:38971312
- tor1 (TORC2 serine/threonine protein kinase Tor1): tor1delta (deletion, Western blot assay) PMID:38971312; tor1delta (deletion, Western blot assay) PMID:29079657
- par1 (serine/threonine protein phosphatase PP2A regulatory subunit B-56 Par1): par1delta (deletion, Western blot assay) PMID:32361273
- gad8 (serine/threonine protein kinase (AGC family) Gad8): gad8delta (deletion, Western blot assay) PMID:29084823; gad8delta (deletion, Western blot assay) PMID:29079657
- sck1 (serine/threonine protein kinase S6K family Sck1): sck1+ (wild_type, Overexpression, Western blot assay) PMID:26776736
- sck2 (serine/threonine protein kinase S6K family Sck2): sck2+ (wild_type, Overexpression, Western blot assay) PMID:26776736

Further genes annotated to more specific terms (2):
sty1, atf1

Phenotype: decreased protein phosphorylation during nitrogen starvation
A cellular process phenotype in which the phosphorylation of one or more specific proteins occurs to a lower extent than normal when the cell is subject to nitrogen starvation.
Identifier: FYPO:0005034
Synonyms: decreased protein phosphorylation during cellular response to nitrogen starvation; decreased protein phosphorylation during nitrogen depletion; decreased protein phosphorylation during nitrogen deprivation; reduced protein phosphorylation during nitrogen starvation
Parent terms: is a decreased protein phosphorylation; is a abnormal protein phosphorylation during nitrogen starvation
Child terms with annotated genes: decreased phosphorylation of RNA polymerase II C-terminal domain serine 2 residues during nitrogen starvation (2)
